Organism: Homo sapiens
Source: Harmonizome
Statements describing functions of genes distilled from biomedical publications

APP, MAPT (logopenic)
ESR1, PVALB (mammillary)
CHRM3, NALCN, SRC, UNC80 (nalcn; sodium leak channel, non selective. NALCN forms a voltage-independent, nonselective, noninactivating cation channel permeable to Na+, K+, and Ca(2+). It is responsible for the neuronal background sodium leak conductance (Lu et al., 2007 [PubMed 17448995]).[supplied by OMIM, Mar 2008] (NCBI Entrez Gene Database, 259232))
FGA, FGG (hypodysfibrinogenemia)
BRPF1, PBRM1, TBP (h3k14ac)
AKT1, BDNF, COMT, DRD3, DRD4 (delusional)
DNM2, LAMP2 (autolysosome; A type of secondary lysosome in which a primary lysosome has fused with the outer membrane of an autophagosome. It is involved in the second step of autophagy in which it degrades contents with acidic lysosomal hydrolases. (Gene Ontology, GO_0044754))
MVB12A, MVB12B (mvb12a; multivesicular body subunit 12A.  (NCBI Entrez Gene Database, 93343))
ORAI1, SARAF, STIM1 (saraf)
FRMD7, ROBO3, SLC6A4, TARDBP, TUBB3 (gaze)
CRYBG1, ERGIC1, SOX12, TMED3, TPX2 (tmed3; transmembrane emp24 protein transport domain containing 3.  (NCBI Entrez Gene Database, 23423))
ELAVL1, NCAM1, UBA5, UFC1, UFM1 (ufc1; ubiquitin-fold modifier conjugating enzyme 1. UFC1 is an E2-like conjugating enzyme for ubiquitin-fold modifier-1 (UFM1; MIM 610553) (Komatsu et al., 2004 [PubMed 15071506]).[supplied by OMIM, Mar 2008] (NCBI Entrez Gene Database, 51506))
MAPT, RN7SL1, SRP19, SRP54, SRSF11 (srp54; signal recognition particle 54kDa.  (NCBI Entrez Gene Database, 6729))
AGT, SLC2A9, TYRP1 (solomon)
MEGF8, RAB23 (carpenter)
TMOD1, TMOD3 (tmod3; tropomodulin 3 (ubiquitous).  (NCBI Entrez Gene Database, 29766))
HEATR3, NFKB1, NOD2 (heatr3; HEAT repeat containing 3.  (NCBI Entrez Gene Database, 55027))
CTNNB1, DAXX, TCF7L2, TERT (betacatenintcf4dependent)
HLA-C, IL12B, IL20, IL21 (ustekinumab)
ABCC1, ANPEP, AXIN1, BAK1, COQ2 (triton)
BMPR1A, BMPR1B, CABYR, CADM1, ZNF148 (ncih460)
GRHPR, SLC23A1 (grhpr; glyoxylate reductase/hydroxypyruvate reductase. This gene encodes an enzyme with hydroxypyruvate reductase, glyoxylate reductase, and D-glycerate dehydrogenase enzymatic activities. The enzyme has widespread tissue expression and has a role in metabolism. Type II hyperoxaluria is caused by mutations in this gene. [provided by RefSeq, Jul 2008] (NCBI Entrez Gene Database, 9380))
ESR1, STEAP1, STEAP1B (steap1; six transmembrane epithelial antigen of the prostate 1. This gene is predominantly expressed in prostate tissue, and is found to be upregulated in multiple cancer cell lines. The gene product is predicted to be a six-transmembrane protein, and was shown to be a cell surface antigen significantly expressed at cell-cell junctions. [provided by RefSeq, Jul 2008] (NCBI Entrez Gene Database, 26872))
HIF1A, RHBDF1 (rhbdf1; rhomboid 5 homolog 1 (Drosophila).  (NCBI Entrez Gene Database, 64285))
COL1A2, DDIT4L, HSPB6, MT1G, NPM2 (npm2; nucleophosmin/nucleoplasmin 2.  (NCBI Entrez Gene Database, 10361))
BRAP, HMG20A, LAMA1, NUMA1, SYNE2 (hmg20a; high mobility group 20A.  (NCBI Entrez Gene Database, 10363))
FGF1, KPNA1, KPNB1, LRRC59 (lrrc59; leucine rich repeat containing 59.  (NCBI Entrez Gene Database, 55379))
HGF, KHDRBS1, MAPT, MET (slm)
HLA-A, HLA-E, RAG1 (nonamer)
CXCL12, MIR126 (sca1lin)

Collection: GeneRIF Biological Term Annotations
